# Cerebellum (part 3 of 5)

Organism: Homo sapiens
Source: Enrichr library Jensen TISSUES
Set type: genes or proteins expressed in a tissue or cell type
Resource: http://tissues.jensenlab.org/

Genes, continued:
IRF2BP1, IRF2BP2, IRF2BPL, IRF3, IRF4, IRF6, IRF7, IRF8, IRF9, IRGC, IRGQ, IRS1, IRS2, IRS4, IRX1, IRX2, IRX3, IRX5, IRX6, ISCA1, ISCA2, ISCU, ISG15, ISG20, ISG20L2,
ISL1, ISL2, ISLR, ISLR2, ISM1, ISM2, ISOC1, ISOC2, IST1, ISX, ISY1, ISYNA1, ITCH, ITFG1, ITFG2, ITGA1, ITGA11, ITGA2, ITGA3, ITGA5, ITGA6, ITGA7, ITGA9, ITGAE, ITGAL,
ITGAM, ITGAV, ITGAX, ITGB1, ITGB1BP1, ITGB2, ITGB3BP, ITGB4, ITGB5, ITGB6, ITGB7, ITGB8, ITGBL1, ITIH1, ITIH2, ITIH3, ITIH5, ITIH6, ITLN1, ITM2A, ITM2B, ITM2C, ITPA, ITPK1, ITPKA,
ITPKB, ITPKC, ITPR1, ITPR2, ITPR3, ITPRID1, ITPRID2, ITPRIPL2, ITSN1, ITSN2, IVD, IVL, IVNS1ABP, IWS1, IZUMO1, IZUMO2, IZUMO3, IZUMO4, JADE1, JADE2, JADE3, JAG1, JAG2, JAGN1, JAK1,
JAK2, JAM2, JAM3, JARID2, JAZF1, JCAD, JDP2, JHY, JKAMP, JMJD1C, JMJD4, JMJD6, JMJD7, JMJD8, JMY, JOSD1, JPH1, JPH2, JPH3, JPH4, JPT1, JPT2, JSRP1, JTB, JUN,
JUNB, JUND, JUP, KAAG1, KALRN, KANK1, KANK2, KANK3, KANK4, KANSL1, KANSL1L, KANSL2, KANSL3, KARS1, KASH5, KAT14, KAT2A, KAT2B, KAT5, KAT6A, KAT6B, KAT7, KAT8, KATNA1, KATNAL1,
KATNAL2, KATNB1, KATNBL1, KATNIP, KAZALD1, KAZN, KBTBD11, KBTBD2, KBTBD3, KBTBD4, KBTBD6, KBTBD7, KBTBD8, KCMF1, KCNA1, KCNA10, KCNA2, KCNA3, KCNA4, KCNA5, KCNA6, KCNAB1, KCNAB2, KCNAB3, KCNB1,
KCNC1, KCNC2, KCNC3, KCNC4, KCND1, KCND2, KCND3, KCNE3, KCNE4, KCNE5, KCNF1, KCNG1, KCNG2, KCNG4, KCNH1, KCNH2, KCNH3, KCNH4, KCNH6, KCNH7, KCNH8, KCNIP1, KCNIP2, KCNIP3, KCNIP4,
KCNJ1, KCNJ10, KCNJ12, KCNJ13, KCNJ16, KCNJ2, KCNJ3, KCNJ4, KCNJ5, KCNJ5-AS1, KCNJ6, KCNJ9, KCNK1, KCNK10, KCNK12, KCNK13, KCNK15, KCNK16, KCNK18, KCNK2, KCNK3, KCNK6, KCNK9, KCNMA1, KCNMB1,
KCNMB2, KCNMB3, KCNMB4, KCNN2, KCNN3, KCNN4, KCNQ1, KCNQ2, KCNQ3, KCNQ4, KCNQ5, KCNRG, KCNS1, KCNS2, KCNS3, KCNT1, KCNT2, KCNV2, KCTD1, KCTD10, KCTD11, KCTD12, KCTD13, KCTD14, KCTD16,
KCTD17, KCTD18, KCTD2, KCTD20, KCTD3, KCTD5, KCTD6, KCTD7, KCTD8, KCTD9, KDELR1, KDELR2, KDELR3, KDF1, KDM1A, KDM1B, KDM2A, KDM2B, KDM3B, KDM4A, KDM4B, KDM4C, KDM4D, KDM4E, KDM5A,
KDM5B, KDM5C, KDM5D, KDM6A, KDM6B, KDM7A, KDM8, KDSR, KEAP1, KEL, KERA, KGD4, KHDC3L, KHDC4, KHDRBS1, KHDRBS2, KHDRBS3, KHK, KHNYN, KHSRP, KIAA0087, KIAA0232, KIAA0319, KIAA0319L, KIAA0513,
KIAA0586, KIAA0753, KIAA0825, KIAA0930, KIAA1143, KIAA1191, KIAA1217, KIAA1328, KIAA1549, KIAA1549L, KIAA1586, KIAA1614, KIAA1671, KIAA1755, KIAA1958, KIAA2013, KIDINS220, KIF11, KIF12, KIF13A, KIF13B, KIF14, KIF15, KIF16B, KIF17,
KIF18A, KIF18B, KIF1A, KIF1B, KIF1C, KIF20A, KIF20B, KIF21A, KIF21B, KIF22, KIF23, KIF24, KIF25, KIF26A, KIF26B, KIF27, KIF2A, KIF2B, KIF2C, KIF3A, KIF3B, KIF3C, KIF4A, KIF4B, KIF5A,
KIF5B, KIF5C, KIF6, KIF7, KIF9, KIFAP3, KIFBP, KIFC1, KIFC2, KIFC3, KIN, KIR3DX1, KIRREL1, KIRREL2, KIRREL3, KIT, KLB, KLC1, KLC2, KLC3, KLC4, KLF12, KLF13, KLF14, KLF15,
KLF16, KLF17, KLF2, KLF3, KLF5, KLF6, KLF7, KLF8, KLF9, KLHDC1, KLHDC10, KLHDC2, KLHDC3, KLHDC4, KLHDC8A, KLHDC8B, KLHDC9, KLHL11, KLHL12, KLHL14, KLHL15, KLHL18, KLHL2, KLHL20, KLHL21,
KLHL22, KLHL23, KLHL24, KLHL25, KLHL26, KLHL28, KLHL29, KLHL3, KLHL30, KLHL31, KLHL34, KLHL35, KLHL36, KLHL38, KLHL40, KLHL41, KLHL42, KLHL5, KLHL6, KLHL7, KLHL8, KLHL9, KLK1, KLK10, KLK13,
KLK14, KLK5, KLK6, KLK7, KLK9, KLKB1, KLRB1, KLRG1, KLRG2, KM-PA-2, KMO, KMT2A, KMT2C, KMT2D, KMT2E, KMT5B, KMT5C, KNCN, KNDC1, KNG1, KNOP1, KNSTRN, KPLCE, KPNA1, KPNA2,
KPNA3, KPNA4, KPNA5, KPNA6, KPNA7, KPNB1, KPTN, KRABD1, KRABD2, KRABD3, KRABD4, KRAS, KRCC1, KREMEN2, KRI1, KRIT1, KRR1, KRT10, KRT10-AS1, KRT15, KRT18, KRT19, KRT222, KRT23, KRT26,
KRT31, KRT37, KRT38, KRT40, KRT71, KRT73, KRT74, KRT76, KRT8, KRT80, KRT81, KRT83, KRT86, KRT9, KRTAP15-1, KRTAP19-7, KRTAP2-2, KRTAP20-4, KRTAP21-3, KRTAP22-2, KRTAP23-1, KRTAP24-1, KRTAP27-1, KRTAP3-2, KRTAP3-3,
KRTAP4-2, KRTAP8-1, KRTCAP2, KRTCAP3, KSR1, KSR2, KTI12, KTN1, KTN1-AS1, KXD1, KY, KYAT1, KYAT3, KYNU, L1CAM, L1TD1, L3HYPDH, L3MBTL2, L3MBTL3, L3MBTL4, LACC1, LACTB, LACTB2, LAD1, LAGE3,
LAMA1, LAMA2, LAMA3, LAMA4, LAMA5, LAMB1, LAMB2, LAMB4, LAMC1, LAMC2, LAMP1, LAMP2, LAMP5, LAMTOR1, LAMTOR2, LAMTOR3, LAMTOR4, LAMTOR5, LANCL1, LANCL2, LANCL3, LAP3, LAPTM4A, LAPTM4B, LAPTM5,
LARP1, LARP1B, LARP4, LARP4B, LARP6, LARP7, LARS1, LARS2, LAS1L, LASP1, LAT, LATS1, LATS2, LAX1, LAYN, LBH, LBR, LBX1, LBX2, LCA5, LCAT, LCE1D, LCE1F, LCE2A, LCE3B,
LCE3D, LCE3E, LCE5A, LCLAT1, LCMT1, LCMT2, LCN12, LCN2, LCN8, LCNL1, LCOR, LCORL, LCT, LDAF1, LDAH, LDB1, LDB2, LDHA, LDHAL6B, LDHB, LDHD, LDLR, LDLRAD2, LDLRAD3, LDLRAD4,
LDLRAP1, LDOC1, LEAP2, LEFTY1, LEFTY2, LELP1, LEMD2, LEMD3, LENEP, LENG1, LENG8, LENG9, LEO1, LEP, LEPR, LEPROTL1, LETM1, LETM2, LEUTX, LFNG, LGALS1, LGALS12, LGALS3, LGALS3BP, LGALS8,
LGALS9, LGALS9B, LGALS9C, LGALSL, LGI1, LGI2, LGI3, LGI4, LGMN, LGR4, LGR5, LGSN, LHFPL1, LHFPL2, LHFPL3, LHFPL4, LHFPL6, LHPP, LHX1, LHX4, LHX5, LHX6, LHX8, LHX9, LIAS,
LIAT1, LIF, LIFR, LIG1, LIG3, LIG4, LILRA4, LILRB2, LILRB5, LIMA1, LIMCH1, LIMD2, LIME1, LIMK1, LIMK2, LIMS1, LIMS2, LIMS4, LIN28A, LIN28B, LIN54, LIN7A, LIN7B, LIN7C, LIN9,
LINC01545, LINC01549, LINC01555, LINC01556, LINC01558, LINC01561, LINC01588, LINC01599, LINC01600, LINC01620, LINC02692, LINC02693, LINC02868, LINC02871, LINC02872, LINC02875, LINC02897, LINC02898, LINC02902, LINC02907, LINC02908, LINC02914, LINC03042, LINC03122, LINC03124,
LINGO1, LINGO2, LINGO4, LINS1, LIPA, LIPE, LIPG, LIPI, LIPJ, LIPK, LIPM, LIPN, LITAF, LIX1L, LKAAEAR1, LL0XNC01-19D8, LLGL1, LLGL2, LLPH, LMAN1, LMAN1L, LMAN2, LMAN2L, LMBR1, LMBR1L,
LMBRD1, LMBRD2, LMCD1, LMF1, LMF2, LMLN, LMNA, LMNB1, LMNB2, LMNTD1, LMNTD2, LMO2, LMO3, LMO4, LMO7, LMOD2, LMOD3, LMTK1, LMTK2, LMTK3, LMX1A, LNPEP, LNPK, LNX1, LNX2,
LOC100128264, LOC100128374, LOC100129307, LOC100131514, LOC100132247, LOC100286914, LOC100288332, LOC100288336, LOC100288966, LOC100506127, LOC100506302, LOC100652824, LOC100653515, LOC100996378, LOC100996485, LOC100996584, LOC100996643, LOC101059935, LOC101060037, LOC101060360, LOC101060440, LOC152586, LOC388813, LOC389199, LOC389603,
LOC400891, LOC728741, LOC728763, LOC729974, LOC81691, LOH12CR2, LONP1, LONP2, LONRF1, LONRF3, LOX, LOXHD1, LOXL1, LOXL2, LOXL3, LPAR2, LPAR3, LPAR5, LPAR6, LPCAT1, LPCAT2, LPCAT4, LPGAT1, LPIN1, LPIN2,
LPL, LPP, LPXN, LRAT, LRATD1, LRATD2, LRBA, LRCH1, LRCH2, LRCH3, LRCH4, LRFN1, LRFN2, LRFN3, LRFN4, LRFN5, LRG1, LRGUK, LRIF1, LRIG1, LRIG2, LRIG3, LRIT2, LRIT3, LRMDA,
LRP1, LRP10, LRP11, LRP12, LRP1B, LRP2BP, LRP3, LRP4, LRP5, LRP5L, LRP6, LRP8, LRPAP1, LRPPRC, LRR1, LRRC1, LRRC10, LRRC10B, LRRC14, LRRC15, LRRC17, LRRC19, LRRC2, LRRC20, LRRC25,
LRRC26, LRRC27, LRRC28, LRRC3, LRRC30, LRRC31, LRRC34, LRRC36, LRRC37A, LRRC37A2, LRRC37A3, LRRC37B, LRRC38, LRRC39, LRRC3B, LRRC4, LRRC40, LRRC41, LRRC42, LRRC43, LRRC45, LRRC46, LRRC47, LRRC49, LRRC4B,
LRRC4C, LRRC52, LRRC53, LRRC55, LRRC56, LRRC57, LRRC58, LRRC59, LRRC61, LRRC63, LRRC66, LRRC69, LRRC7, LRRC70, LRRC72, LRRC73, LRRC74A, LRRC75A, LRRC75B, LRRC8A, LRRC8B, LRRC8C, LRRC8D, LRRC9, LRRCC1,
LRRD1, LRRFIP1, LRRFIP2, LRRIQ1, LRRIQ3, LRRK1, LRRK2, LRRN1, LRRN2, LRRN3, LRRN4, LRRN4CL, LRRTM1, LRRTM2, LRRTM3, LRRTM4, LRSAM1, LRTM1, LRTM2, LRTM3, LRWD1, LSAMP, LSG1, LSM1, LSM10,
LSM11, LSM12, LSM14B, LSM2, LSM3, LSM4, LSM5, LSM6, LSM7, LSMEM1, LSMEM2, LSP1, LSR, LSS, LST1, LTA4H, LTAP1, LTB4R, LTB4R2, LTBP1, LTBP3, LTBR, LTC4S, LTK, LTN1,
LTO1, LTV1, LUC7L, LUC7L2, LUC7L3, LURAP1, LURAP1L, LUZP1, LUZP2, LVRN, LXN, LY6E, LY6G6D, LY6K, LY75-CD302, LY86, LY9, LYAR, LYG1, LYG2, LYL1, LYLDT1, LYNX1, LYPD1, LYPD2,
LYPD5, LYPD6, LYPD6B, LYPLA1, LYPLA2, LYPLAL1, LYRM1, LYRM4, LYRM7, LYRM9, LYSET, LYSMD1, LYSMD2, LYSMD3, LYSMD4, LZIC, LZTFL1, LZTR1, LZTS1, LZTS3, M1AP, M6PR, MAB21L1, MAB21L2, MAB21L3,
MAB21L4, MACC1, MACF1, MACROD1, MACROD2, MACROH2A1, MACROH2A2, MAD1L1, MAD2L1, MAD2L2, MADCAM1, MADD, MAEA, MAEL, MAF, MAF1, MAFB, MAFF, MAFG, MAG, MAGEA10, MAGEA11, MAGEA4, MAGEA6, MAGEA8,
MAGEB1, MAGEB16, MAGEB17, MAGEB18, MAGEB4, MAGEC1, MAGED1, MAGED2, MAGED4B, MAGEE1, MAGEE2, MAGEF1, MAGEH1, MAGI1, MAGI2, MAGI3, MAGIX, MAGOH, MAGOHB, MAGT1, MAK, MAK16, MAL, MALRD1, MALSU1,
MALT1, MAMDC2, MAMDC4, MAML1, MAML2, MAML3, MAMLD1, MAN1A1, MAN1A2, MAN1B1, MAN1C1, MAN2A1, MAN2A2, MAN2B1, MAN2C1, MANBA, MANBAL, MANEA, MANEAL, MANF, MANSC1, MANSC4, MAOA, MAOB, MAP10,
MAP1A, MAP1B, MAP1LC3A, MAP1LC3B, MAP1LC3B2, MAP1S, MAP2, MAP2K1, MAP2K2, MAP2K3, MAP2K4, MAP2K5, MAP2K6, MAP2K7, MAP3K1, MAP3K10, MAP3K11, MAP3K12, MAP3K13, MAP3K15, MAP3K19, MAP3K2, MAP3K20, MAP3K21, MAP3K3,
MAP3K4, MAP3K5, MAP3K6, MAP3K7, MAP3K7CL, MAP3K8, MAP3K9, MAP4, MAP4K1, MAP4K2, MAP4K3, MAP4K4, MAP4K5, MAP6, MAP6D1, MAP7, MAP7D1, MAP7D2, MAP7D3, MAP9, MAPK1, MAPK10, MAPK11, MAPK12, MAPK13,
MAPK14, MAPK15, MAPK1IP1L, MAPK3, MAPK4, MAPK6, MAPK7, MAPK8, MAPK8IP1, MAPK8IP2, MAPK8IP3, MAPK9, MAPKAP1, MAPKAPK2, MAPKAPK3, MAPKAPK5, MAPKBP1, MAPRE1, MAPRE2, MAPRE3, MAPT, MARCHF1, MARCHF10, MARCHF2, MARCHF4,
MARCHF5, MARCHF6, MARCHF7, MARCHF8, MARCHF9, MARCKS, MARCKSL1, MARCO, MARF1, MARK1, MARK2, MARK3, MARK4, MARS1, MARS2, MARVELD2, MARVELD3, MAS1, MASP1, MASP2, MAST1, MAST2, MAST3, MAST4, MAT2A,
MAT2B, MATCAP1, MATCAP2, MATK, MATN2, MATR3, MAU2, MAVS, MAX, MAZ, MB21D2, MBD1, MBD2, MBD3, MBD3L1, MBD3L2, MBD3L3, MBD3L4, MBD3L5, MBD4, MBD5, MBD6, MBIP, MBL2, MBLAC2,
MBNL1, MBNL2, MBOAT1, MBOAT2, MBOAT7, MBP, MBTD1, MBTPS1, MBTPS2, MC4R, MC5R, MCAM, MCAT, MCC, MCCC1, MCCC2, MCCD1, MCEMP1, MCF2, MCF2L, MCF2L2, MCFD2, MCHR1, MCL1, MCM10,
MCM2, MCM3, MCM3AP, MCM4, MCM5, MCM6, MCM7, MCM9, MCMBP, MCOLN1, MCOLN2, MCOLN3, MCPH1, MCRIP1, MCRIP2, MCRS1, MCTP1, MCTP2, MCU, MCUR1, MDC1, MDFIC, MDGA1, MDH1, MDH1B,
MDH2, MDK, MDM2, MDM4, MDN1, MDP1, ME1, ME2, ME3, MEA1, MEAF6, MEAK7, MECP2, MECR, MED1, MED10, MED12, MED12L, MED13, MED13L, MED14, MED15, MED16, MED17, MED18,
MED19, MED21, MED22, MED23, MED24, MED25, MED26, MED27, MED28, MED29, MED30, MED31, MED4, MED6, MED7, MED8, MED9, MEF2A, MEF2B, MEF2C, MEF2D, MEGF10, MEGF11, MEGF6, MEGF8,
MEGF9, MEIOB, MEIOC, MEIOSIN, MEIS1, MEIS2, MEIS3, MELK, MELTF, MEN1, MEOX1, MEP1A, MEPCE, MEPE, MERTK, MESD, MESP1, MEST, MET, METAP1, METAP1D, METAP2, METRN, METTL1, METTL13,
METTL14, METTL15, METTL16, METTL17, METTL21A, METTL21C, METTL22, METTL23, METTL24, METTL25, METTL25B, METTL26, METTL27, METTL3, METTL4, METTL5, METTL6, METTL8, METTL9, MEX3C, MEX3D, MFAP1, MFAP2, MFAP3, MFAP3L,
MFF, MFGE8, MFHAS1, MFN1, MFN2, MFNG, MFRP, MFSD1, MFSD11, MFSD12, MFSD2A, MFSD2B, MFSD6, MFSD6L, MFSD8, MGA, MGARP, MGAT1, MGAT2, MGAT3, MGAT4A, MGAT4B, MGAT4C, MGAT5, MGC39584,
MGLL, MGME1, MGMT, MGP, MGRN1, MGST1, MGST2, MGST3, MIA2, MIA3, MIB1, MIB2, MICAL1, MICAL2, MICAL3, MICALL1, MICALL2, MICOS10, MICOS13, MICU1, MICU2, MICU3, MID1, MID1IP1, MID2,
MIDEAS, MIDN, MIEF1, MIEF2, MIEN1, MIER1, MIER2, MIER3, MIF, MIF4GD, MIGA1, MIGA2, MIIP, MIMS1, MIMS2, MINAR1, MINAR2, MINDY1, MINDY2, MINDY3, MINPP1, MIOS, MIOX, MIPEP, MIPOL1,
MIR1-1HG, MIR1915HG, MIR9-1HG, MIS12, MIS18A, MIS18BP1, MISO1, MISP, MITD1, MITF, MIX23, MKKS, MKLN1, MKNK1, MKNK2, MKRN1, MKRN2, MKRN3, MKS1, MKX, MLANA, MLC1, MLEC, MLF1, MLF2,
MLH1, MLH3, MLIP, MLLT1, MLLT10, MLLT11, MLLT3, MLLT6, MLPH, MLST8, MLX, MLXIP, MLXIPL, MLYCD, MMAA, MMAB, MMACHC, MMADHC, MMD, MMD2, MMEL1, MMGT1, MMP10, MMP11, MMP15,
MMP16, MMP19, MMP2, MMP21, MMP24, MMP25, MMP26, MMP3, MMP7, MMP8, MMRN2, MMS19, MMUT, MN1, MNAT1, MND1, MNMIP1, MNS1, MNT, MOAP1, MOB1A, MOB1B, MOB2, MOB3A, MOB3B,
MOB3C, MOB4, MOBP, MOCOS, MOCS1, MOCS2, MOCS3, MOG, MOGAT2, MOGAT3, MOGS, MOK, MON1A, MON1B, MON2, MORC2, MORC3, MORF4L1, MORF4L2, MORN1, MORN3, MORN4, MORN5, MOS, MOSPD1,
MOSPD2, MOSPD3, MOV10L1, MPC1, MPC2, MPDU1, MPDZ, MPEG1, MPG, MPHOSPH10, MPHOSPH6, MPHOSPH8, MPHOSPH9, MPI, MPL, MPLKIP, MPND, MPP1, MPP2, MPP3, MPP7, MPPED1, MPRIP, MPST, MPV17,
MPV17L, MPV17L2, MPZL1, MPZL2, MPZL3, MRAP, MRAP2, MRAS, MRC2, MRE11, MREG, MRFAP1, MRFAP1L1, MRGBP, MRGPRD, MRGPRE, MRGPRX2, MRGPRX4, MRM1, MRM2, MRM3, MRNIP, MRO, MROH1, MROH2A,
MROH2B, MROH8, MROH9, MRPL1, MRPL10, MRPL11, MRPL12, MRPL13, MRPL14, MRPL16, MRPL17, MRPL18, MRPL19, MRPL2, MRPL20, MRPL21, MRPL22, MRPL23, MRPL24, MRPL27, MRPL28, MRPL3, MRPL32, MRPL33, MRPL34,
MRPL35, MRPL36, MRPL37, MRPL38, MRPL39, MRPL4, MRPL40, MRPL41, MRPL42, MRPL44, MRPL45, MRPL46, MRPL47, MRPL48, MRPL49, MRPL50, MRPL51, MRPL52, MRPL53, MRPL54, MRPL55, MRPL57, MRPL58, MRPL9, MRPS10,
MRPS11, MRPS12, MRPS14, MRPS15, MRPS16, MRPS17, MRPS18A, MRPS18B, MRPS2, MRPS21, MRPS22, MRPS23, MRPS24, MRPS25, MRPS26, MRPS27, MRPS28, MRPS30, MRPS31, MRPS33, MRPS34, MRPS35, MRPS5, MRPS6, MRPS7,
MRPS9, MRRF, MRS2, MRTFA, MRTFB, MRTO4, MS4A12, MS4A3, MS4A6A, MS4A7, MS4A8, MSANTD2, MSANTD3-TMEFF1, MSANTD4, MSH2, MSH3, MSH4, MSH5, MSH6, MSI1, MSI2, MSL1, MSL2, MSL3, MSLNL,
MSMB, MSMO1, MSMP, MSN, MSR1, MSRA, MSRB1, MSRB2, MSRB3, MSS51, MST1, MST1R, MSTN, MSTO1, MSX1, MSX2, MT-ATP8, MT-CO1, MT-CO2, MT-CO3, MT-CYB, MT-ND1, MT-ND3, MT-ND4, MT-ND6,
MT1A, MT1E, MT1H, MT2A, MT3, MT4, MTA1, MTA2, MTA3, MTARC1, MTBP, MTCH1, MTCH2, MTCL1, MTCL2, MTCL3, MTDH, MTERF1, MTERF2, MTERF3, MTERF4, MTF1, MTF2, MTFMT, MTFR1,
MTFR1L, MTFR2, MTG1, MTG2, MTHFD1, MTHFD1L, MTHFD2, MTHFR, MTHFS, MTHFSD, MTIF2, MTIF3, MTM1, MTMR1, MTMR10, MTMR12, MTMR14, MTMR2, MTMR3, MTMR4, MTMR6, MTMR7, MTMR9, MTNAP1, MTO1,
MTOR, MTPAP, MTPN, MTR, MTRES1, MTREX, MTRF1, MTRF1L, MTRFR, MTRR, MTSS1, MTSS2, MTTP, MTURN, MTUS1, MTUS2, MTX1, MTX2, MTX3, MUC1, MUC19, MUC2, MUC3A, MUC4, MUC7,
MUCL1, MUCL3, MUL1, MUM1, MUS81, MUSK, MUSTN1, MUTYH, MVB12A, MVB12B, MVD, MVK, MVP, MX1, MX2, MXD1, MXD3, MXD4, MXI1, MXRA5, MXRA7, MXRA8, MYB, MYBBP1A, MYBL1,
MYBL2, MYBPC1, MYBPC2, MYC, MYCBP, MYCBP2, MYCBPAP, MYD88, MYDGF, MYEF2, MYEOV, MYF5, MYG1, MYH1, MYH10, MYH11, MYH14, MYH15, MYH2, MYH6, MYH7, MYH7B, MYH8, MYH9, MYL1,
MYL10, MYL11, MYL12A, MYL12B, MYL2, MYL3, MYL4, MYL5, MYL6, MYL6B, MYL7, MYL9, MYLK, MYLK2, MYLK3, MYLK4, MYMK, MYNN, MYO10, MYO18A, MYO18B, MYO19, MYO1A, MYO1B, MYO1C,
MYO1D, MYO1E, MYO1G, MYO1H, MYO3A, MYO3B, MYO5A, MYO5B, MYO5C, MYO6, MYO7B, MYO9A, MYO9B, MYOCD, MYOD1, MYOF, MYOG, MYOM1, MYOM2, MYOM3, MYORG, MYOT, MYOZ1, MYOZ2, MYPOP,
MYRF, MYRFL, MYRIP, MYSM1, MYT1, MYT1L, MZF1, MZT2A, MZT2B, N4BP1, N4BP2, N4BP2L1, N4BP2L2, N4BP3, NAA10, NAA11, NAA15, NAA16, NAA20, NAA25, NAA30, NAA35, NAA38, NAA40, NAA50,
NAA60, NAA80, NAAA, NAALAD2, NAALADL1, NAALADL2, NAB1, NAB2, NABP2, NACA, NACAD, NACC1, NACC2, NADK2, NADSYN1, NAE1, NAF1, NAGA, NAGK, NAGLU, NAIP, NALCN, NALF1, NALF2, NAMPT,
NAMPTP1, NANOG, NANOS1, NANOS2, NANOS3, NANP, NANS, NAP1L1, NAP1L2, NAP1L3, NAP1L4, NAP1L5, NAP1L6P, NAPA, NAPB, NAPEPLD, NAPG, NAPRT, NARF, NARS1, NARS2, NASP, NAT1, NAT10, NAT14,
NAT16, NAT2, NAT9, NAV1, NAV2, NAV3, NAXD, NAXE, NBAS, NBEA, NBEAL1, NBL1, NBN, NBPF11, NBPF12, NBPF14, NBPF15, NBPF20, NBPF3, NBPF4, NBPF6, NBR1, NCALD, NCAM1, NCAM2,
NCAN, NCAPD2, NCAPD3, NCAPG, NCAPG2, NCAPH, NCAPH2, NCBP1, NCBP2, NCBP2L, NCBP3, NCDN, NCEH1, NCF1, NCF2, NCF4, NCK1, NCK2, NCKAP1, NCKAP1L, NCKAP5, NCKAP5L, NCKIPSD, NCLN, NCOA1,
NCOA2, NCOA3, NCOA4, NCOA5, NCOA6, NCOA7, NCOR1, NCOR2, NCR3LG1, NCS1, NCSTN, NDC1, NDE1, NDEL1, NDFIP1, NDFIP2, NDNF, NDOR1, NDP, NDRG1, NDRG2, NDRG3, NDRG4, NDST1, NDST2,
NDST3, NDUFA1, NDUFA10, NDUFA11, NDUFA12, NDUFA13, NDUFA2, NDUFA3, NDUFA5, NDUFA6, NDUFA7, NDUFA8, NDUFA9, NDUFAB1, NDUFAF1, NDUFAF2, NDUFAF3, NDUFAF4, NDUFAF5, NDUFAF6, NDUFAF7, NDUFB1, NDUFB10, NDUFB11, NDUFB2,
NDUFB3, NDUFB4, NDUFB5, NDUFB6, NDUFB7, NDUFB8, NDUFB9, NDUFC1, NDUFC2, NDUFS1, NDUFS2, NDUFS3, NDUFS4, NDUFS5, NDUFS6, NDUFS7, NDUFS8, NDUFV1, NDUFV2, NDUFV3, NEBL, NECAB1, NECAB3, NECAP1, NECAP2,
NECTIN1, NECTIN2, NECTIN3, NEDD1, NEDD4, NEDD4L, NEDD8, NEDD9, NEFH, NEFM, NEGR1, NEIL1, NEK1, NEK10, NEK11, NEK2, NEK3, NEK4, NEK5, NEK6, NEK7, NEK8, NEK9, NELFA, NELFB,
NELFCD, NELFE, NELL1, NELL2, NEMF, NEMP1, NENF, NEO1, NES, NET1, NETO2, NEU1, NEU3, NEU4, NEURL1, NEURL1B, NEURL2, NEUROD1, NEUROD2, NEUROD4, NEUROD6, NEUROG1, NEUROG2, NEUROG3, NEXMIF,
NEXN, NF1, NF2, NFAM1, NFASC, NFAT5, NFATC1, NFATC2, NFATC2IP, NFATC3, NFATC4, NFE2, NFE2L1, NFE2L2, NFE2L3, NFIA, NFIB, NFIC, NFIX, NFKB1, NFKB2, NFKBIA, NFKBIB, NFKBID, NFKBIE,
NFKBIL1, NFKBIZ, NFRKB, NFS1, NFU1, NFX1, NFXL1, NFYA, NFYB, NFYC, NGB, NGDN, NGEF, NGFR, NGLY1, NGRN, NHEJ1, NHERF1, NHERF2, NHERF4, NHLH1, NHLH2, NHLRC2, NHP2, NHS,
NHSL1, NHSL2, NHSL3, NIBAN1, NIBAN2, NIBAN3, NICN1, NICOL1, NID2, NIF3L1, NIFK, NIM1K, NIN, NINL, NIP7, NIPA1, NIPA2, NIPAL1, NIPAL2, NIPAL3, NIPBL, NIPSNAP1, NIPSNAP2, NIPSNAP3A, NIPSNAP3B,
NISCH, NIT1, NIT2, NKAIN1, NKAIN2, NKAIN3, NKAIN4, NKAP, NKAPD1, NKD1, NKIRAS1, NKIRAS2, NKPD1, NKTR, NKX2-2, NKX2-3, NKX2-4, NKX2-5, NKX2-8, NKX3-1, NKX3-2, NKX6-1, NKX6-2, NKX6-3, NLE1,
NLGN1, NLGN2, NLGN3, NLGN4X, NLGN4Y, NLK, NLN, NLRC4, NLRP10, NLRP11, NLRP12, NLRP13, NLRP2, NLRP3, NLRP4, NLRP5, NLRP6, NLRP7, NLRX1, NMB, NMBR, NMD3, NME1, NME1-NME2, NME3,
NME4, NME5, NME6, NME7, NME8, NME9, NMI, NMNAT1, NMNAT2, NMNAT3, NMRAL1, NMRK1, NMS, NMT1, NMT2, NMU, NMUR1, NMUR2, NNAT, NNT, NOA1, NOAZFP, NOB1, NOBOX, NOC2L,
NOC3L, NOC4L, NOCT, NOD1, NODAL, NOL10, NOL11, NOL12, NOL3, NOL4, NOL4L, NOL6, NOL7, NOL8, NOL9, NOLC1, NOM1, NOMO1, NOMO2, NOMO3, NONO, NOP10, NOP14, NOP16, NOP2,
NOP53, NOP56, NOP58, NOPCHAP1, NOS1, NOS1AP, NOS2, NOS3, NOSIP, NOSTRIN, NOTCH1, NOTCH2, NOTCH2NLA, NOTCH3, NOTCH4, NOTUM, NOVA1, NOVA2, NOX1, NOX4, NOXA1, NOXO1, NOXRED1, NPAP1, NPAS2,
NPAS3, NPAS4, NPAT, NPB, NPC1, NPC2, NPDC1, NPEPL1, NPEPPS, NPFF, NPFFR1, NPFFR2, NPHP1, NPHP3, NPHS1, NPIPA1, NPIPA3, NPIPB7, NPLOC4, NPM1, NPM2, NPM3, NPPA, NPPB, NPPC,
NPR1, NPR2, NPR3, NPRL2, NPRL3, NPS, NPSR1, NPTN, NPTX1, NPTX2, NPTXR, NPVF, NPY, NPY1R, NPY2R, NPY4R, NPY5R, NQO1, NQO2, NR1D1, NR1D2, NR1H2, NR1H3, NR1H4, NR1I2,
NR2C1, NR2C2, NR2C2AP, NR2F1, NR2F2, NR2F6, NR3C1, NR3C2, NR4A1, NR4A2, NR4A3, NR5A2, NRAP, NRARP, NRAS, NRBF2, NRBP1, NRBP2, NRCAM, NRDC, NRDE2, NREP, NRF1, NRG1, NRG2,
NRG4, NRGN, NRIP1, NRIP2, NRIP3, NRK, NRM, NRN1, NRN1L, NRP1, NRP2, NRROS, NRSN1, NRSN2, NRXN1, NRXN2, NRXN3, NSA2, NSD2, NSD3, NSDHL, NSF, NSFL1C, NSG1, NSG2,
NSL1, NSMAF, NSMCE1, NSMCE3, NSMCE4A, NSMF, NSRP1, NSUN2, NSUN3, NSUN4, NSUN5, NSUN6, NSUN7, NT5C, NT5C1A, NT5C2, NT5C3A, NT5C3B, NT5DC2, NT5DC4, NT5E, NT5M, NTAQ1, NTF3, NTF4,
NTHL1, NTMT1, NTN1, NTN3, NTN4, NTPCR, NTRK1, NTRK2, NTRK3, NUAK1, NUAK2, NUBP1, NUBP2, NUBPL, NUCB1, NUCB2, NUCKS1, NUCLEOLIN, NUDC, NUDCD1, NUDCD2, NUDCD3, NUDT1, NUDT11, NUDT12,
NUDT13, NUDT14, NUDT15, NUDT16, NUDT16L1, NUDT17, NUDT18, NUDT19, NUDT2, NUDT21, NUDT22, NUDT3, NUDT4, NUDT5, NUDT6, NUDT9, NUF2, NUFIP1, NUFIP2, NUMA1, NUMB, NUMBL, NUP133, NUP153, NUP155,
NUP160, NUP188, NUP205, NUP210, NUP210L, NUP214, NUP35, NUP42, NUP43, NUP50, NUP54, NUP58, NUP62, NUP62CL, NUP85, NUP88, NUP93, NUP98, NUPR1, NUS1, NUTF2, NUTM1, NUTM2A, NUTM2F, NVL,
NXF1, NXF3, NXF5, NXN, NXNL2, NXPE1, NXPE2, NXPE3, NXPE4, NXPH1, NXPH3, NXT2, NYAP1, NYAP2, NYNRIN, OARD1, OAS1, OAS2, OAS3, OASL, OAT, OAZ1, OAZ2, OAZ3, OBI1,
OBP2A, OBSCN, OBSCN-AS1, OBSL1, OCA2, OCEL1, OCIAD1, OCLN, OCRL, OCSTAMP, ODAD1, ODAD2, ODC1, ODF2, ODF2L, ODR4, OFCC1, OFD1, OGA, OGDH, OGDHL, OGFOD1, OGFOD2, OGFOD3, OGFR,
OGFRL1, OGG1, OGN, OGT, OIT3, OLA1, OLAH, OLFM1, OLFM2, OLFM3, OLFML2A, OLFML2B, OLFML3, OLIG1, OLIG2, OLIG3, OLR1, OMA1, OMG, ONECUT1, ONECUT2, OOSP1, OPA1, OPA3, OPALIN,
OPCML, OPHN1, OPN3, OPN4, OPRK1, OPRM1, OPTC, OPTN, OR10AD1, OR10G3, OR10G7, OR10Q1, OR10R2, OR10S1, OR10V1, OR11H4, OR13D1, OR13J1, OR14K1, OR1F1, OR1K1, OR2AK2, OR2B11, OR2D3, OR2K2,
OR2M4, OR2T1, OR2T11, OR2W3, OR2Z1, OR4C15, OR4C3, OR4K1, OR4K15, OR4K17, OR4M1, OR4M2, OR51D1, OR51E1, OR51G1, OR51J1, OR51M1, OR51Q1, OR51T1, OR52D1, OR52E2, OR52K1, OR52N1, OR56B4, OR5A1,
OR5A2, OR5AU1, OR5L1, OR5L2, OR5T1, OR5T2, OR5T3, OR5V1, OR6B1, OR6B2, OR6B3, OR6K3, OR6P1, OR6Y1, OR7A5, OR7C1, OR7C2, OR8B4, OR8S1, OR8U3, ORAI2, ORAI3, ORC1, ORC2, ORC3,
ORC4, ORC5, ORC6, ORM1, ORM2, ORMDL1, ORMDL2, ORMDL3, OS9, OSBP, OSBP2, OSBPL11, OSBPL1A, OSBPL2, OSBPL5, OSBPL6, OSBPL7, OSBPL8, OSBPL9, OSCP1, OSER1, OSGEP, OSGEPL1, OSGIN1, OSGIN2,
OSM, OSMR, OSR1, OSTC, OSTF1, OSTM1, OSTN, OTOF, OTOP1, OTOP2, OTOP3, OTOR, OTOS, OTP, OTUB1, OTUD1, OTUD3, OTUD4, OTUD5, OTUD6A, OTUD6B, OTUD7A, OTUD7B, OTULIN, OTX2,
OVCH1, OVOL1, OVOL2, OVOL3, OXA1L, OXCT1, OXCT2, OXER1, OXNAD1, OXR1, OXSM, OXSR1, OXT, OXTR, P2RX2, P2RX3, P2RX4, P2RX5, P2RX6, P2RX7, P2RY1, P2RY10, P2RY11, P2RY12, P2RY14,
P2RY4, P2RY6, P3H1, P3H2, P3H4, P4HA1, P4HA2, P4HA3, P4HB, P4HTM, PA2G4, PAAF1, PABIR1, PABIR2, PABIR3, PABPC1, PABPC1L2A, PABPC3, PABPC4, PABPC5, PABPN1, PABPN1L, PACC1, PACRGL, PACS1,
PACS2, PACSIN1, PACSIN2, PACSIN3, PADI1, PADI2, PADI3, PADI4, PAEP, PAF1, PAFAH1B1, PAFAH1B2, PAFAH1B3, PAFAH2, PAG1, PAGE1, PAGE2, PAGE2B, PAGE3, PAGE4, PAGE5, PAGR1, PAICS, PAIP1, PAIP2,
PAIP2B, PAK1, PAK1IP1, PAK2, PAK3, PAK4, PAK5, PAK6, PALB2, PALD1, PALM, PALMD, PALS1, PALS2, PAM, PAM16, PAN2, PAN3, PANK1, PANK2, PANK3, PANK4, PANX1, PANX2, PAOX,
PAPLN, PAPOLA, PAPOLB, PAPOLG, PAPPA, PAPSS1, PAQR3, PAQR4, PAQR5, PAQR6, PAQR7, PAQR8, PARD3, PARD3B, PARD6A, PARD6B, PARD6G, PARK7, PARL, PARM1, PARN, PARP1, PARP10, PARP11, PARP12,
PARP14, PARP16, PARP2, PARP4, PARP6, PARP8, PARPBP, PARS2, PARVA, PARVG, PASD1, PASK, PATJ, PATL1, PATZ1, PAWR, PAX2, PAX3, PAX4, PAX6, PAX9, PAXBP1, PAXIP1, PAXX, PBK,
PBLD, PBRM1, PBX1, PBX2, PBX3, PBXIP1, PC, PCBD1, PCBD2, PCBP1, PCBP2, PCBP3, PCBP4, PCCA, PCCB, PCDH1, PCDH10, PCDH11X, PCDH11Y, PCDH12, PCDH17, PCDH18, PCDH19, PCDH7, PCDH8,
PCDH9, PCDHAC2, PCDHB1, PCDHB10, PCDHB11, PCDHB12, PCDHB13, PCDHB14, PCDHB15, PCDHB16, PCDHB2, PCDHB3, PCDHB4, PCDHB5, PCDHB6, PCDHB7, PCDHB8, PCDHGC4, PCED1A, PCED1B, PCF11, PCGF1, PCGF2, PCGF3, PCGF5,
PCID2, PCIF1, PCK1, PCK2, PCLO, PCM1, PCMT1, PCMTD1, PCMTD2, PCNA, PCNP, PCNT, PCNX1, PCNX2, PCNX3, PCNX4, PCOLCE, PCOLCE2, PCP2, PCP4, PCSK1, PCSK1N, PCSK2, PCSK4, PCSK5,
PCSK6, PCSK7, PCSK9, PCTP, PCYOX1, PCYOX1L, PCYT1A, PCYT1B, PCYT2, PDAP1, PDC, PDCD1, PDCD10, PDCD11, PDCD1LG2, PDCD2, PDCD2L, PDCD4, PDCD5, PDCD6, PDCD6IP, PDCD7, PDCL, PDCL2, PDCL3,
PDE10A, PDE11A, PDE12, PDE1A, PDE1B, PDE1C, PDE2A, PDE3A, PDE3B, PDE4A, PDE4B, PDE4C, PDE4D, PDE4DIP, PDE5A, PDE6A, PDE6B, PDE6D, PDE7A, PDE7B, PDE8A, PDE8B, PDE9A, PDGFA, PDGFB,
PDGFC, PDGFRB, PDHA1, PDHA2, PDHB, PDHX, PDIA3, PDIA4, PDIA5, PDIA6, PDIK1L, PDK1, PDK2, PDK4, PDLIM1, PDLIM2, PDLIM3, PDLIM4, PDLIM5, PDP1, PDP2, PDPK1, PDPN, PDPR, PDRG1
